ZC3H11A (Homo sapiens): relations recorded in MSigDB transcription factor motif sets

ZC3H11A has its expression controlled by ETS1; ETS2; FOXM1; HNF1A; HSF1; HSF2; LEF1; MAZ; MEF2A; NR3C1; ONECUT1; PAX2; PTF1A; RFX1; VDR; YY1; ZEB1.